Organism: Rattus norvegicus
Source: Alliance of Genome Resources disease annotations
Evidence codes: IEA electronic annotation

Associated genes (1):
- Tnxb (tenascin XB): implicated via orthology, IEA based on TNXB (Hsa)

Disease: Ehlers-Danlos syndrome classic-like 1
An Ehlers-Danlos syndrome that is characterized by hyperextensible skin, hypermobile joints, and tissue fragility and that has material basis in omozygous or heterozygous mutation in the tenascin-XB gene (TNXB) on chromosome 6p21.
Identifier: DOID:0080731
Synonyms: EDSCLL; EDS due to TNX deficiency; Ehlers-Danlos-like syndrome due to tenascin-X deficiency; Ehlers-Danlos syndrome caused by tenascin-X deficiency; Ehlers-Danlos syndrome, classic-like; Ehlers-Danlos syndrome due to tenascin-X deficiency
Parent terms: is a autosomal recessive disease; is a Ehlers-Danlos syndrome
